optic chiasma development
Danio rerio, FishEnrichr library Phenotype GeneRIF Predicted zscore

Set type: genes predicted for the term from their co-expression with genes already linked to it

Genes (62):
abcc6a, ahr2, apol1, atp1a1a.5, atp1b1a, ccl25b, ccn2a, cebp1, cebpa, cnn2, cxcl18b, cyp11c1, cyp26b1, ddc, dhh, egf, egfra, entpd5a, fgf23, fosab, gpr183a, hnf1ba, id3, ifitm1, ihhb,
lrp2a, mespbb, mgp, mmp2, mmp25b, mpx, ncam1a, ndr1, nphs1, npsn, plxna2, ptges, rab1ab, rac2, rasl11b, ren, satb2, scinlb, scube1, sfrp5, shha, shhb, slc12a3, slc26a6l1, slc4a2a,
smad3a, sox4a, sox5, sparc, spi1b, stc1l, tbcd, tcf21, timp2a, twist1a, wasb, zbtb33
